spliceosomal conformational changes to generate catalytic conformation
Dictyostelium discoideum, Gene Ontology annotations

Structural rearrangements of the spliceosome complex, containing RNA to be spliced, to generate a catalytic conformation.

Identifier: GO:0000393
Parent terms: is a protein-RNA complex assembly; part of mRNA splicing, via spliceosome
Child terms with annotated genes: generation of catalytic spliceosome for first transesterification step (2); generation of catalytic spliceosome for second transesterification step (2); spliceosome conformational change to release U4 (or U4atac) and U1 (or U11) (1)
Aspect: biological process
Evidence codes: IEA electronic annotation

Genes annotated directly (2):
- ascc3l (DEAD/DEAH box helicase): involved in, IEA
- prpf8 (Mov34/MPN/PAD-1 domain-containing protein): involved in, IEA

Further genes annotated to more specific terms (4):
ccdc94 isy1 prp18 xab2
